Relations of Homo sapiens CRK in MSigDB transcription factor motif sets, through Pathway Commons

CRK has its expression controlled by ATP12A; CREB1; ELK1; ETS2; GTF3A; JUN; MAX; MYC; NF1; NKX2-1; NRF1; PAX4; PITX2; PTF1A; SMAD1; SMAD4; SP1; SRF; STAT1; STAT2; STAT6; TFCP2; ZNF384.